Organism: Mus musculus (genes given as human orthologs)
Source: Harmonizome dataset MPO Gene-Phenotype Associations
Set type: phenotype
Association: gene-phenotype associations from phenotyping studies of knockout mice
Measurement: association by various assays depending on phenotype

Genes (47):
AMER1 ANKRD11 ANO6 ANTXR1 ANXA1 ARL6 ATR AXIN2 BMPER CASP3 CTSK DLX5 FGF18 FGF9 FGFR2 FGFR3 FREM1 GDF6 GLI3 GTF2IRD1 HSPG2 HYDIN IFT88 ITGB1BP1 KAT6B
LMNA LMNB1 MMP14 MMP2 MN1 MSX1 NFIX PHEX PRKRA PSEN1 PTCH1 RPS6KA3 RUNX2 SH3PXD2B SOCS7 SOX11 SP3 SUCO THRA VEGFA WNT9A ZMPSTE24

Gene list: abnormal cranial suture morphology
any structural anomaly of the dense, fibrous connective tissue joint between the bones of the head (Mammalian Phenotype Ontology, MP_0002835)
Link: http://www.informatics.jax.org/searches/Phat.cgi?id=MP:0002835
